Organism: Homo sapiens
Source: miEAA, GO Annotations mature

microRNAs (1):
hsa-miR-27b-3p

microRNA set: positive regulation of cell proliferation in bone marrow (GO:0071864)
